RELB (RELB proto-oncogene, NF-kB subunit)
Homo sapiens, ChEA3 tissue library, prostate

Content: genes co-expressed with the factor in samples of this tissue

Co-expressed genes (300):
NFKB2, CEBPB, NFKBIE, TNFAIP2, TNIP1, XXBAC-BPG246D15.9, AMOTL2, MAFG, TRIP10, JOSD1, IER5, TJP2, IFFO2, HAPLN3, TRIM47, SMAD3, ICAM1, ELF4, DEDD2, FSTL3, TNFRSF12A, CDC42EP1, FOXE1, RELA, TICAM1,
DUSP5, TAP1, PISD, GRB7, FHL2, SEMA4B, SPNS2, ARHGAP23, B4GALNT3, BCL3, NTN4, MAFK, PPP1R15A, TAP2, CD40, PML, IER3, ZNF219, RAB34, MISP, INPP1, MED15, PXDC1, TNFRSF1A, GPRC5A,
PPP1R18, ETS2, SHB, RP11-432N13.2, NTN1, LIF, BTG3, MSLN, PDLIM4, SLC25A28, PIM1, SDC4, TOR4A, PROSER2, IRAK2, KRT19P1, TYMP, RHBDF2, PPARD, IL15RA, GADD45A, OR2I1, A4GALT, METRNL, ARRDC2,
TNIP2, CYBA, CAVIN1, RUSC2, CYP24A1, TRPV4, PRSS22, KRT23, ADAM8, NFKBIB, TACSTD2, HIC2, ABTB2, HLA-H, IL4R, NIBAN2, PTPRH, BID, ZSWIM4, ANKRD33B, BCAR1, TFE3, IQCJ-SCHIP1, SLC16A5, UBALD2,
CLCF1, CSF3, TRIP6, GNA15, HLA-E, TUBB6, RP11-1166P10.1, HLA-A, IL11, LDLR, KIFC3, TPBG, CX3CL1, IFNGR2, TNFAIP3, NFKBIA, FRMD8, APOL1, SBNO2, NAB2, IFNAR2, UBC, LRRC8A, CMTM3, UGCG,
TLNRD1, EPHA2, PLCD3, HGS, TTC7A, LAMB3, INF2, AJUBA, SFN, AGPAT2, SQSTM1, SSH1, AIFM2, AMN, HMGA1, TGIF1, PDXK, HCG4B, PSMB10, ZC3H12A, CMIP, AKR1B1, DAPK3, DEFB1, DTX2,
C10orf55, UBD, WFDC2, HLA-B, PSMB8, SMURF1, ASPHD2, VSIR, HCG4P7, PLEKHG6, RARG, SMOX, NR1D1, CNN2, CARD19, GPC1, MDFI, CGB7, SBK3, GALNT14, TINAGL1, MAP3K9, GFPT2, CTB-60B18.22, MICALL1,
PLEKHF1, STING1, GARIN4, ELF3, NKX2-8, ZFP36L1, CDKN2A, DUOXA1, REXO1, EBI3, C19orf33, STK24, VGLL1, SMG9, SCRN1, ITPRIP, TRADD, RAB11FIP5, CHST15, SACK1G, THOC6, NXN, OSMR, APOL2, SPHK1,
ADM, PHF19, ITPR3, RELT, IST1, TRAF1, TRAF2, MT1B, SLC12A4, KCND1, PFKP, ALS2CL, POLG, WDR1, ITPKA, APBA3, TPCN1, CHRNB1, KLF4, EXT1, ZNF574, MIER2, TCIRG1, LGALS3, GADD45B,
PLAUR, EZR, CEBPD, JDP2, NOS2, HLA-C, LOXL4, PLD2, SDCBP2, GNL1, AKIRIN2, TGM2, MVP, SCGB1A1, PLEKHM1, CXCL16, PI4KAP2, RIPK4, PVR, BCL9L, GTPBP2, DBNDD2, PGAP4, CDC42EP4, FNDC11,
KIRREL1, AVPI1, ADAMTSL5, HCG4P11, TBC1D22B, ZNF488, FLII, HIPK4, DRAM1, ARL4D, EMP3, SLC8B1, PTGES, TBC1D2, ETS1, ARHGEF1, YWHAH, DPP9, TMEM51, C11orf68, IKBKG, OAF, MYH9, TPD52L2, LRP10,
TRIO, ZDHHC7, ARHGAP27, EFHD2, NGFR, OGFR, TMPRSS4, CARD10, FBXL12, MINK1, EGLN2, SLC75A1, LMNA, GABRR2, PIM3, BBC3, LY6K, TMEFF1, MELTF, UPP1, FBXO17, TAPBP, SERTAD1, ERF, TRIM29
